Organism: Homo sapiens
Source: miEAA, miRTarBase mature

microRNAs (53):
hsa-miR-4282, hsa-miR-1179, hsa-miR-570-5p, hsa-miR-548ai, hsa-miR-363-3p, hsa-miR-8066, hsa-miR-25-3p, hsa-miR-192-5p, hsa-miR-124-5p, hsa-miR-32-5p, hsa-miR-4307, hsa-miR-548ag, hsa-miR-6869-5p, hsa-miR-186-3p, hsa-miR-92b-3p, hsa-miR-1267, hsa-miR-3646, hsa-miR-218-5p, hsa-miR-5586-5p, hsa-miR-488-5p, hsa-miR-493-3p, hsa-miR-548n, hsa-miR-215-5p, hsa-miR-1301-3p, hsa-miR-1252-3p,
hsa-miR-30a-5p, hsa-miR-590-3p, hsa-miR-591, hsa-miR-653-5p, hsa-miR-496, hsa-miR-3611, hsa-miR-548ba, hsa-miR-3692-3p, hsa-miR-30b-5p, hsa-miR-30e-5p, hsa-miR-4680-5p, hsa-miR-101-5p, hsa-miR-548l, hsa-miR-95-5p, hsa-miR-7156-3p, hsa-miR-92a-3p, hsa-miR-5047, hsa-miR-30c-5p, hsa-miR-7158-3p, hsa-miR-4733-5p, hsa-miR-6512-5p, hsa-miR-203b-3p, hsa-miR-367-3p, hsa-miR-621, hsa-miR-103a-3p,
hsa-miR-30d-5p, hsa-miR-107, hsa-miR-8084

microRNA set: PAWR
